Leukemia_Metzeler08_86genes
Homo sapiens, GeneSigDB

Table S1 List of the 86 Affymetrix probe sets contained in the prognostic gene signature

Tissue: Leukemia
Study organism: Human
Platform: affy_U133Plus2
Source paper: PMID 18716133, TableS11

Genes (65):
- ABI2 (abl interactor 2)
- AC007245.1
- AC051642.1
- ACP6 (acid phosphatase 6, lysophosphatidic)
- ADGRG1 (adhesion G protein-coupled receptor G1)
- AIF1L (allograft inflammatory factor 1 like)
- ARMCX1 (armadillo repeat containing X-linked 1)
- ATP8B2 (ATPase phospholipid transporting 8B2)
- BCAT1 (branched chain amino acid transaminase 1)
- BCL11A (BCL11 transcription factor A)
- BEX3 (brain expressed X-linked 3)
- CD109 (CD109 molecule)
- CIBAR1 (CBY1 interacting BAR domain containing 1)
- CIBAR1P1 (CIBAR1 pseudogene 1)
- COL24A1 (collagen type XXIV alpha 1 chain)
- COL6A1 (collagen type VI alpha 1 chain)
- DAPK1 (death associated protein kinase 1)
- DOCK1 (dedicator of cytokinesis 1)
- FAM30A (family with sequence similarity 30 member A)
- FHL1 (four and a half LIM domains 1)
- GOLGA8A (golgin A8 family member A)
- GPSM1 (G protein signaling modulator 1)
- GUCY1A1 (guanylate cyclase 1 soluble subunit alpha 1)
- H2AC7 (H2A clustered histone 7)
- HBG2 (hemoglobin subunit gamma 2)
- HOPX (HOP homeobox)
- IL23A (interleukin 23 subunit alpha)
- IL2RA (interleukin 2 receptor subunit alpha)
- LAPTM4B (lysosomal protein transmembrane 4 beta)
- LGALS3 (galectin 3)
- LIMS3 (LIM zinc finger domain containing 3)
- MAP1A (microtubule associated protein 1A)
- MARVELD1 (MARVEL domain containing 1)
- MAST4 (microtubule associated serine/threonine kinase family member 4)
- MELTF (melanotransferrin)
- MIR155 (microRNA 155)
- MRC1 (mannose receptor C-type 1)
- MSI2 (musashi RNA binding protein 2)
- MXRA7 (matrix remodeling associated 7)
- MYO5C (myosin VC)
- NPDC1 (neural proliferation, differentiation and control 1)
- NPL (N-acetylneuraminate pyruvate lyase)
- PHGDH (phosphoglycerate dehydrogenase)
- PRTFDC1 (phosphoribosyl transferase domain containing 1)
- RAB13 (RAB13, member RAS oncogene family)
- RAB34 (RAB34, member RAS oncogene family)
- RPL35A (ribosomal protein L35a)
- RUNX1 (RUNX family transcription factor 1)
- SCD (stearoyl-CoA desaturase)
- SCHIP1 (schwannomin interacting protein 1)
- SHANK3 (SH3 and multiple ankyrin repeat domains 3)
- SLC25A37 (solute carrier family 25 member 37)
- SOCS2 (suppressor of cytokine signaling 2)
- SPARC (secreted protein acidic and cysteine rich)
- SYNJ2 (synaptojanin 2)
- TCEAL9 (transcription elongation factor A like 9)
- TCF4 (transcription factor 4)
- TESC (tescalcin)
- TM4SF1 (transmembrane 4 L six family member 1)
- TMEM131L (transmembrane 131 like)
- TMEM163 (transmembrane protein 163)
- TMEM273 (transmembrane protein 273)
- TSC22D1 (TSC22 domain family member 1)
- U66061.31
- ZBTB8A (zinc finger and BTB domain containing 8A)
